Organism: Homo sapiens
Source: Enrichr library lncHUB lncRNA Co-Expression
Set type: genes whose expression correlates most with the named gene across public RNA-seq samples
Resource: https://amp.pharm.mssm.edu/lnchub/

Genes (100):
- EPN3 (epsin 3)
- SPATA3 (spermatogenesis associated 3)
- GOLGA6D (golgin A6 family member D)
- GLT6D1 (glycosyltransferase 6 domain containing 1)
- TRIM37 (tripartite motif containing 37)
- APPBP2 (amyloid beta precursor protein binding protein 2)
- GOLGA6B (golgin A6 family member B)
- LYPD4 (LY6/PLAUR domain containing 4)
- IL23R (interleukin 23 receptor)
- CATSPER4 (cation channel sperm associated 4)
- SLC19A4P (solute carrier family 19 member 4, pseudogene)
- ASB18 (ankyrin repeat and SOCS box containing 18)
- OR6S1 (olfactory receptor family 6 subfamily S member 1)
- OR10K1 (olfactory receptor family 10 subfamily K member 1)
- RSF1 (remodeling and spacing factor 1)
- GOLGA8F (golgin A8 family member F)
- ZNF830 (zinc finger protein 830)
- NFILZ (NFIL3 like basic leucine zipper)
- OR2AT4 (olfactory receptor family 2 subfamily AT member 4)
- EXD1 (exonuclease 3'-5' domain containing 1)
- OR7G3 (olfactory receptor family 7 subfamily G member 3)
- NOL11 (nucleolar protein 11)
- OR4K2 (olfactory receptor family 4 subfamily K member 2)
- SLC35G4 (solute carrier family 35 member G4)
- NF1 (neurofibromin 1)
- TRIM75 (tripartite motif containing 75)
- OR9Q1 (olfactory receptor family 9 subfamily Q member 1)
- CLTC (clathrin heavy chain)
- SHOX (SHOX homeobox)
- SKIDA1 (SKI/DACH domain containing 1)
- NEK5 (NIMA related kinase 5)
- FAM221B (family with sequence similarity 221 member B)
- CHCT1 (CHD1 helical C-terminal domain containing 1)
- TAAR5 (trace amine associated receptor 5)
- ALDH3B2 (aldehyde dehydrogenase 3 family member B2)
- SUPT4H1 (SPT4 homolog, DSIF elongation factor subunit)
- GSTT4 (glutathione S-transferase theta 4)
- TUBD1 (tubulin delta 1)
- DAOA (D-amino acid oxidase activator)
- PCDHB1 (protocadherin beta 1)
- GOLGA8G (golgin A8 family member G)
- PPM1D (protein phosphatase, Mg2+/Mn2+ dependent 1D)
- SLC35G3 (solute carrier family 35 member G3)
- UBE3D (ubiquitin protein ligase E3D)
- NCR1 (natural cytotoxicity triggering receptor 1)
- VMP1 (vacuole membrane protein 1)
- C17orf58 (chromosome 17 open reading frame 58)
- AGL (amylo-alpha-1,6-glucosidase and 4-alpha-glucanotransferase)
- CST8 (cystatin 8)
- EEIG2 (EEIG family member 2)
- PROP1 (PROP paired-like homeobox 1)
- MSANTD1 (Myb/SANT DNA binding domain containing 1)
- CCT6B (chaperonin containing TCP1 subunit 6B)
- GOLGA6L2 (golgin A6 family like 2)
- OR5A1 (olfactory receptor family 5 subfamily A member 1)
- CBLL2 (Cbl proto-oncogene like 2)
- MIP (major intrinsic protein of lens fiber)
- GOLGA6A (golgin A6 family member A)
- HEATR6 (HEAT repeat containing 6)
- DKKL1 (dickkopf like acrosomal protein 1)
- USP38 (ubiquitin specific peptidase 38)
- SPAM1 (sperm adhesion molecule 1)
- DAND5 (DAN domain BMP antagonist family member 5)
- DEFB105A (defensin beta 105A)
- RPS6KB1 (ribosomal protein S6 kinase B1)
- PSMD12 (proteasome 26S subunit, non-ATPase 12)
- NTMT2 (N-terminal Xaa-Pro-Lys N-methyltransferase 2)
- OR2B3 (olfactory receptor family 2 subfamily B member 3)
- SLC35G5 (solute carrier family 35 member G5)
- TMEM271 (transmembrane protein 271)
- ZNF442 (zinc finger protein 442)
- GALNT6 (polypeptide N-acetylgalactosaminyltransferase 6)
- USP32 (ubiquitin specific peptidase 32)
- RNF135 (ring finger protein 135)
- PPP5D1P (PPP5 tetratricopeptide repeat domain containing 1, pseudogene)
- GJD4 (gap junction protein delta 4)
- DHX40 (DEAH-box helicase 40)
- MTMR4 (myotubularin related protein 4)
- KPNA2 (karyopherin subunit alpha 2)
- MSL1 (MSL complex subunit 1)
- TEX54 (testis expressed 54)
- SEC14L3 (SEC14 like lipid binding 3)
- SMG8 (SMG8 nonsense mediated mRNA decay factor)
- PRSS37 (serine protease 37)
- DEFB118 (defensin beta 118)
- STPG2 (sperm tail PG-rich repeat containing 2)
- GALNTL5 (polypeptide N-acetylgalactosaminyltransferase like 5)
- TMEM225 (transmembrane protein 225)
- BPTF (bromodomain PHD finger transcription factor)
- CYLC2 (cylicin 2)
- DEPDC4 (DEP domain containing 4)
- SLC38A1 (solute carrier family 38 member 1)
- PTRH2 (peptidyl-tRNA hydrolase 2)
- KIR3DX1 (killer cell immunoglobulin like receptor, three Ig domains X1 (pseudogene))
- SKA2 (spindle and kinetochore associated complex subunit 2)
- OR5W2 (olfactory receptor family 5 subfamily W member 2)
- GOLGA6C (golgin A6 family member C)
- OR5AP2 (olfactory receptor family 5 subfamily AP member 2)
- CRX (cone-rod homeobox)
- YPEL2 (yippee like 2)

Set: LINC02378
